Disease: vulva squamous cell carcinoma
Species: Xenopus laevis
Database: Alliance of Genome Resources disease annotations
Description: A vulva carcinoma and has material basis in squamous cells and is located in the epidermis of the vulvar tissue.
Identifier: DOID:2101
Synonyms: squamous cell carcinoma of vulva; vulvar epidermoid carcinoma; vulvar squamous cell carcinoma
Parent terms: is a vulva carcinoma; is a squamous cell carcinoma
Evidence codes: IEA electronic annotation

Associated genes (6):
- cdc25a.S (cell division cycle 25A S homeolog): marker via orthology, IEA based on CDC25A (Hsa)
- cdc25c.L (cell division cycle 25C L homeolog): marker via orthology, IEA based on CDC25C (Hsa)
- cdc25c.S (cell division cycle 25C S homeolog): marker via orthology, IEA based on CDC25C (Hsa)
- cdc25a.L (cell division cycle 25A L homeolog): marker via orthology, IEA based on CDC25A (Hsa)
- cdc25b.S (cell division cycle 25B S homeolog): marker via orthology, IEA based on CDC25B (Hsa)
- cdc25b.L (cell division cycle 25B L homeolog): marker via orthology, IEA based on CDC25B (Hsa)
